# epithelial cell

Organism: Homo sapiens
Source: Harmonizome dataset TISSUES Curated Tissue Protein Expression Evidence Scores
Set type: tissue
Association: protein-tissue associations by integrating evidence from manual literature curation
Measurement: association by literature curation

Cell that cover the surface of the body and line its cavities. (BRENDA Tissue and Enzyme Source Ontology, BTO_0000414)

Genes (917):
AARS1, ABCA10, ABCA5, ABCB5, ABCB6, ABCE1, ABCF1, ABCG2, ABHD2, ABHD6, ABI1, ABLIM3, ACACA, ACBD4, ACIN1, ACSL5, ACSS3, ACT, ACTBL2, ACTN4, ADAM15, ADAM8, ADAM9, ADGRE5, ADHFE1,
ADI1, AHNAK2, ALAS1, ALKBH5, AMDHD1, ANAPC5, ANK3, ANKRD6, ANXA13, ANXA2, ANXA7, AP5M1, APEX1, APOF, ARHGAP35, ARHGAP44, ARHGEF28, ARL5B, ARMC10, ARPIN, ASH1L, ASMTL, ASNSD1, ASPH, ASPM,
ATAD1, ATAD3A, ATF5, ATIC, ATP13A1, ATP6V1F, ATP9A, ATRIP, AVPR2, AXIN1, AZI2, B3GALT1, B3GALT5, B4GALT5, BARD1, BAZ2B, BCAR1, BCR, BFAR, BIRC5, BLID, BLTP2, BOD1L1, BPHL, BRAF,
BRAP, BRD4, BRI3, BTF3, C14orf93, C1orf116, C1orf159, C1orf56, C9orf78, CA12, CA9, CACTIN, CACYBP, CAD, CADPS2, CALCR, CALML5, CAMK2B, CAMK2D, CAMLG, CANT1, CAPZA2, CARMIL1, CARS2, CASC3,
CASP8AP2, CASZ1, CAV2, CBFA2T3, CBLC, CCAR1, CCDC134, CCDC136, CCDC167, CCDC40, CCKBR, CCN4, CCNT1, CCT3, CCT7, CCT8, CD164, CD274, CD44, CD47, CDC20, CDC37L1, CDH17, CDK1, CDK5RAP3,
CEACAM1, CENPE, CENPF, CENPK, CEP162, CEP170B, CEP290, CEP85, CEP85L, CES2, CFAP298, CHAF1A, CHD7, CHD9, CHEK1, CHP2, CHRFAM7A, CHRNA7, CINP, CLDN7, CLIC5, CLTC, CMAS, CNIH1, CNPY2,
COA4, COL28A1, COL4A3, COP1, COPRS, COQ2, CORO7, CPN2, CPSF3, CRELD2, CRISPLD1, CRMP1, CRTC1, CRTC3, CRYAB, CSF1, CSTF3, CTAG2, CTC1, CTNNA1, CTNNAL1, CTNNB1, CTSB, CTSE, CTSO,
CUL1, CWC22, CYFIP1, CYP4Z1, DCAF1, DCAF11, DCAF12, DDOST, DDR1, DDX21, DDX31, DEAF1, DEPDC1, DEPDC1B, DGAT2, DGCR8, DGKD, DHRS2, DHX33, DIAPH1, DIAPH3, DIP2A, DNAJA2, DNAJA3, DNAJC11,
DNM1L, DPP8, DTD1, DTL, DUS2, DUSP23, EBAG9, ECD, ECH1, ECI2, EEF1G, EGLN2, EHD4, EIF2B3, EIF3A, EIF3E, EIF3M, EIF4E2, EIF6, ELMOD3, EMC10, EMCN, ENAH, ENGASE, ENTPD4,
EPAS1, EPCAM, EPHB2, ERBB2, ERBB4, EREG, ERH, ERMP1, ESR1, ESRP2, ESYT1, ETNK2, ETV5, EVPL, EXOSC2, FAM120C, FAM174C, FAM76B, FASTKD4, FBLIM1, FBXO11, FBXO45, FBXO9, FERMT1, FGF2,
FIBP, FKBP4, FNBP1L, FNDC3B, FOCAD, FOS, FOXH1, FOXM1, FTH1, G2E3, GABPB1, GABRA5, GABRB2, GAL3ST1, GALNT2, GALNT6, GAPDH, GBA1, GCC1, GCC2, GCKR, GEMIN8, GFER, GGT1, GID8,
GLP1R, GLS2, GNAL, GNL2, GOLGA2, GOLGA3, GON4L, GPR35, GPSM1, GREB1, GSTO2, GTF2I, GTF3C3, GUF1, GYG2, GZF1, H1-2, H2BC17, HAUS3, HAUS4, HAVCR2, HAX1, HBP1, HBS1L, HCFC1,
HDAC10, HDDC2, HDGF, HDHD5, HDLBP, HEATR6, HERC6, HIF1A, HIF1AN, HIVEP2, HLA-E, HLF, HMGA2, HMGB1, HMMR, HNRNPC, HNRNPK, HNRNPL, HOXB7, HSD17B13, HSP90AA1, HSPA5, HSPB1, HSPD1, HTR1A,
HUNK, ICE2, IFI27L2, IFT46, IGBP1, IGF2BP2, IGF2BP3, IGHMBP2, IKBKG, IKZF5, IL13RA1, IL13RA2, IMMT, INF2, ING1, ING2, INO80C, INO80D, INSIG1, INTS3, INTS8, IQCB1, ISYNA1, ITPA, JTB,
KANSL1, KARS1, KCNA5, KCNJ6, KDM5B, KIAA0586, KIF14, KIF16B, KIF18A, KLF11, KLHDC2, KLHL12, KLHL21, KMT2A, KPNA1, KPNA2, KPNA7, KPNB1, KRABD4, KRAS, KRIT1, KRT16, KRT7, KRT80, KRT81,
KTN1, KYNU, LARP1, LASP1, LCK, LDHA, LDHB, LGALS1, LGALS3, LGALS4, LGALS9, LGTN, LIMA1, LIMK2, LIMS1, LMAN1, LMBR1, LMF1, LMNA, LMO4, LONRF1, LPCAT2, LRRC47, LRRC59, LSM4,
LYSMD3, LYSMD4, LZTFL1, LZTR1, MAD2L1, MAD2L1P1, MAGEC2, MAGED2, MAML2, MAP1LC3B, MAP3K8, MAP4, MAP7D1, MAPK14, MAPK3, MAPK7, MAPK8IP1, MAPK8IP2, MARS1, MATR3, MAZ, MB21D2, MC1R, MCM10, MDM4,
MEAK7, MED15, MED29, MED6, MESD, MET, METTL17, MFGE8, MFSD2A, MICALL1, MIOS, MKS1, MMP13, MMP17, MPHOSPH10, MRPL22, MRPL49, MRPL50, MRTFA, MSL3, MSLN, MSX1, MTARC2, MTDH, MTHFD1L,
MTMR10, MUC1, MUC17, MUC21, MUC4, MUCL1, MVK, MYH4, MYL12B, MYO10, MYO5C, NAA15, NCF2, NCLN, NCOA1, NCOA4, NCOR2, NDUFA13, NDUFAF7, NDUFB9, NDUFV3, NEDD9, NEK1, NELFA, NENF,
NIBAN1, NICN1, NIN, NIP7, NOB1, NOC3L, NOL9, NONO, NOS2, NOTCH2, NOTUM, NOXA1, NPAS1, NPIPB3, NR1I2, NR4A1, NR5A2, NRF1, NRG1, NRP1, NSUN5, NTRK1, NUB1, NUBPL, NUDT6,
NUGGC, NUP107, NUPR1, NUTM1, OAS3, ODAM, ODR4, OGDH, OGT, OSER1, OSGEP, OTUD4, OXA1L, OXSM, P3H4, PA2G4, PACSIN3, PARD3, PARP16, PARS2, PAX4, PCGF5, PCIF1, PCSK2, PCSK6,
PCYOX1, PDCD11, PDIA3, PEDS1, PEDS1-UBE2V1, PEPD, PEX1, PEX19, PFKFB3, PGAM1, PGAM2, PGK1, PGR, PHF11, PHF19, PHF20, PI15, PIAS3, PIGT, PIH1D1, PKP4, PLAAT2, PLAAT3, PLAAT4, PLK4,
PLS3, PLXNB1, PMCH, PMPCA, POMGNT1, PON3, POTEF, POU5F1B, PPA2, PPAT, PPHLN1, PPIP5K1, PPP1R18, PPP1R8, PPP2CB, PPP2R3C, PPP2R5A, PPP2R5C, PPP4C, PPY, PQBP1, PRLR, PRMT5, PRPS2, PRPSAP1,
PRRC2B, PRSS1, PRSS50, PSD3, PSMA6, PSMB5, PSMC1, PSMC4, PSMC5, PSMD3, PSMD5, PSMD6, PTBP1, PTK6, PTOV1, PTP4A1, PTP4A2, PTPMT1, PTPN13, PTPN14, PTPRN, PXYLP1, PYGB, PYROXD1, QARS,
RAB13, RAB6A, RABEP1, RABEP2, RAE1, RAMAC, RAN, RAP1B, RARB, RARRES2, RB1, RBBP6, RBCK1, RBM15, RBM25, RBM48, RBM5, RBPJ, RC3H2, RER1, RETSAT, REV1, RFC1, RGS12, RHBDL2,
RHEB, RHNO1, RHOA, RIC3, RIMBP2, RIOK2, RIPK2, RLIM, RMND1, RNF125, RNF128, RNF19A, RNF31, RNF43, RNF8, RNGTT, ROCK1, RPAP1, RPGRIP1L, RPL13, RPL17, RPL28, RPL29, RPL3, RPL7,
RPL9, RPLP2, RPP30, RPS12, RPS15A, RPS16, RPS19, RPS20, RPS27, RPS27A, RPS29, RPS3, RPS6, RPS6KA2, RPS8, RRM1, RRM2, RRP7A, RTCB, RUVBL1, RXFP4, RXRB, RYR3, S100A11, SAFB,
SARNP, SART3, SCAF11, SCAP, SCARB2, SCYL2, SEC11A, SEL1L2, SEMA6B, SERPINB3, SESN2, SF3A3, SFXN4, SH2B1, SH3YL1, SIGMAR1, SIKE1, SINHCAF, SIRT5, SLA2, SLBP, SLC11A2, SLC12A8, SLC22A9, SLC23A2,
SLC25A29, SLC25A3, SLC25A38, SLC2A5, SLC38A2, SLC38A4, SLC38A5, SLC3A2, SLC46A3, SLC48A1, SLC66A1, SLC9A4, SLC9A6, SMAD1, SMAD2, SMARCC1, SMIM7, SMOX, SNCG, SNRPD2, SNX14, SOD2, SORBS2, SP100, SPECC1L,
SPEF2, SPHK2, SPINT2, SPNS1, SRP14, SRPRB, SRSF1, SRSF11, SRXN1, ST13, STARD3, STC2, STEAP3, STIP1, STK11, STK11IP, STK26, STK3, STK4, STX4, SUCLA2, SUGT1, SULT1A1, SUMO1, SUPT16H,
SYBU, SYCP1, SYNCRIP, SYNE4, TACC1, TAOK2, TARS1, TASP1, TBC1D8B, TBX3, TCF7L2, TERF2, TESC, TESK1, TEX10, TFAM, TFAP2B, TFAP2C, TFDP3, TFF1, TFR2, TGFB1, TGM2, THEMIS2, TIMP3,
TMCO1, TMEM135, TMEM139, TMEM161A, TMEM176A, TMEM184A, TMEM259, TMEM63B, TMPRSS4, TMTC4, TNFRSF14, TNKS2, TNRC18, TP53, TP53BP2, TP53I3, TP73, TPD52, TPD52L1, TPH1, TPI1, TPM1, TPM2, TPM3, TPP2,
TPR, TPT1, TPTE, TPX2, TRAF3IP3, TRAF4, TRIM24, TRIM45, TRIP10, TRMT10C, TRPC4AP, TSHR, TSR1, TUBB, TUBG1, TUFT1, TXN, TXNRD1, TYMS, UAP1, UBA3, UBA52, UBB, UBC, UBE2E3,
UBE2K, UBE2R2, UBE2S, UBE2T, UBE3A, UBE3B, UBR4, UHRF1, UMPS, URGCP, URI1, USH1C, USP15, USP47, USP48, USP7, UTP25, UTP6, VARS1, VCPIP1, VHL, VIM, VIP, VMA12, VPS13C,
VPS54, VWF, WBP1L, WDR5, WDR77, WDR82, WNK1, WRAP73, WWOX, WWP1, XPA, YIPF2, YKT6, YPEL3, YTHDF2, YWHAG, YWHAQ, ZBED8L, ZBTB14, ZBTB17, ZBTB35, ZBTB7A, ZC3H14, ZC4H2, ZCCHC3,
ZDHHC7, ZFHX3, ZFR, ZFYVE26, ZG16, ZKSCAN1, ZMYND8, ZNF132, ZNF133, ZNF134, ZNF135, ZNF136, ZNF137P, ZNF138, ZNF140, ZNF141, ZNF142, ZNF143, ZNF154, ZNF155, ZNF202, ZNF211, ZNF322, ZNF324B, ZNF345,
ZNF396, ZNF397, ZNF407, ZNF416, ZNF513, ZNF519, ZNF574, ZNF608, ZNF621, ZNF664, ZNF692, ZNF770, ZNG1A, ZNHIT6, ZRSR2, ZSCAN32, ZW10
